Set: PMC6820336-medscimonit-25-7784.nxml--Up-regulated miRNAs
Species: Homo sapiens
Database: Enrichr library Rummagene signatures
Study: PMC6820336
Set type: gene sets mined from supplementary tables of open-access papers
Resource: https://rummagene.com/

Labelled up (25):
CDKN1A CDKN1B CREB1 CTPS1 GNG12 HNRNPA2B1 HSPA8 MDM2 NCOA3 NIFK NOLC1 NOTCH1 PARP1 PCF11 PSMC1 PSME3 RAC1 RPL12 RPS16 RPS6KB1 SMAD2 SOX9 THY1 TP53 WEE1
